NONMMUG020203
Mus musculus, miEAA, NPInter mature

microRNAs (2):
- mmu-miR-411-3p
- mmu-miR-7229-5p
